Compound: Ro 04-5595 hydrochloride
Species: Homo sapiens
Database: Probes & Drugs

Targets (5):
- GRIN1 (glutamate ionotropic receptor NMDA type subunit 1): biochemical pActivity 7.7
- LEF: biochemical pActivity 4.5
- MAPK1 (mitogen-activated protein kinase 1): biochemical pActivity 4.4
- TP53 (tumor protein p53): biochemical pActivity 4.6
- TSHR (thyroid stimulating hormone receptor): biochemical pActivity 4.6
